Gata2 (GATA binding protein 2) (part 1 of 4)
Mus musculus, UniBind robust binding sites

Method: ChIP-seq peaks with a well-placed motif match, within 1000 bases of a transcription start site; from most of the collection's experiments

Genes with a site, most supported first (10584):
Tcf3, Stk40, Lsm4, Zdhhc24, Irf9, Wsb1, Zfp207, Eif3d, Slc25a23, Fpgs, Sumf2, Ndufa9, Smad5, ENSMUSG00000098328, ENSMUSG00000098614, ENSMUSG00000098732, Gm25897, Gm50017, Arid1a, Fbl, ENSMUSG00000109015, Lyl1, Arv1, Ttc13, Gm29114,
Gm11188, Crlf3, ENSMUSG00000043993, Gm18945, ENSMUSG00000087442, Kif2c, Mapk6, 4933433G15Rik, Inka1, ENSMUSG00000088955, Acsl4, ENSMUSG00000104351, Sde2, Tmem259, Dtx3, F420014N23Rik, Gm12195, Unc13d, Brms1l, Isca2, Npc2, ENSMUSG00000112971, Rec8, Pacsin2, C730014E05Rik,
Got1, Ciz1, Rbm39, Dnajb6, ENSMUSG00000053121, Gm15856, Slc2a3, Spty2d1, Gm32031, Alpk3, Platr32, Mylk3, Fam124b, ENSMUSG00000102363, Gm37856, Lgr5, Gm47009, Cltc, Rpl19, Csf2rb, Pheta2, Lix1, Zfp213, Tedc2, Pi16,
Celf2, 5730460C07Rik, Rasal1, Gm15749, C3ar1, Pzp2, Tmem86b, Gm24708, Gm44698, Ap1m1, Calr, ENSMUSG00000087685, Slc7a5, ENSMUSG00000074052, Gm47175, Rab8b, Plscr2, Asic4, Tsn, Ctse, Btg2, Gm37502, Pwwp3a, Chst11, Mir1931,
Snord118, Psmd3, Itga2b, ENSMUSG00000086283, Icam2, Ston2, Ccdc85c, 5033406O09Rik, ENSMUSG00000097476, Gm48192, ENSMUSG00000088749, n-R5s41, Krt80, Gm26569, Nxpe3, Gm49704, Mocs1, Gm20540, Gm49968, Smim3, Mbd1, ENSMUSG00000069554, ENSMUSG00000092966, Itprip, Urm1,
ENSMUSG00000108210, Mbnl1, Usp48, Gm42466, ENSMUSG00000104576, Gm43195, Slc46a3, Gm26628, Arhgdib, Kcnj8, Gm45713, Flt3l, Gm15774, Zfp426, Cish, Gm38342, Cab39, Gm37772, Gm28857, Ndufs2, Or6k2, Gm48614, Irak3, Snora9, Snhg15,
ENSMUSG00000073145, Itk, Gm12306, ENSMUSG00000085636, Bzw2, Foxa1, Pygl, Rala, ENSMUSG00000113528, Edn1, Ninj1, Ddx41, ENSMUSG00000114633, Gm41043, Depdc1b, ENSMUSG00000090358, A430057M04Rik, Rac2, ENSMUSG00000118456, Gm35853, Zfp946, Zfp414, Crem, Gm45116, Gm13357,
Slc2a6, Aif1l, ENSMUSG00000104092, Gm25919, 4930402C01Rik, Parail, Guca2a, Snora44, ENSMUSG00000064949, Snora16a, Snhg12, ENSMUSG00000105911, Gm16287, Lin54, Gpr146, Lpar5, Borcs5, Gm36371, Ltbp4, Chaserr, Gm45614, ENSMUSG00000108531, Gm45479, Pgls, Maml2,
Hmbs, Hyou1, ENSMUSG00000111088, Aqp9, Mapkapk3, Uggt1, Neurl3, Gm29113, Ikzf2, Tor3a, Pcmt1, ENSMUSG00000112212, Gpx4, ENSMUSG00000089146, Gm12053, Adora2b, Myo18a, Scrn2, Rptor, Gm48607, Arl4a, Dglucy, Inf2, ENSMUSG00000105715, Isca1,
ENSMUSG00000089875, Gm47602, Rfesd, F2rl2, Gm48163, Lrp12, Tef, Gm17597, Dlg1, Cd200r4, Cd200r3, Fbxo11, Map3k2, Gm41693, Spire1, Ptpn2, Lzts2, Cuedc2, Slc18a2, Gm29261, Ntng2, 6530402F18Rik, Naif1, Gm14140, ENSMUSG00000088229,
C030034L19Rik, ENSMUSG00000036381, Entrep3, ENSMUSG00000086718, Clcc1, Eif4e, Ripk2, Dnaja1, Mir207, Gm12702, Tal1, Plekhg5, Cxcl9, Pole, Selplg, Med13l, Gm13844, Gm43963, Gm26982, Fxyd4, Tigar, Tarm1, Mrps12, Sars2, Rasgrp4,
Gm44816, ENSMUSG00000094229, Gm21057, Gm34821, Lcmt1, Zfp553, Srcap, 1700008J07Rik, Atg4d, Gclc, Nicn1, Trex1, Tab3, Lax1, Gm37552, Gm46246, Gm38161, Tjp3, Gm47697, Ddit3, ENSMUSG00000092384, LOC139637967, Cep68, Or2y1g, ENSMUSG00000086674,
Vps53, Zfp652, Zfp652os, Plekhm1, ENSMUSG00000113776, ENSMUSG00000112983, Ncoa4, C230037L18Rik, Hdac7, Bcdin3d, Gm15657, ENSMUSG00000087066, Adgrg7, U2af1, Ccnd3, Fech, Neat1, ENSMUSG00000098543, ENSMUSG00000098974, ENSMUSG00000098986, Fth1, Ms4a6b, ENSMUSG00000100529, Enkur, Thnsl1,
Pdss1, ENSMUSG00000069136, Slc34a3, Gorasp2, Gm26558, Hoxd8, Accs, Rasgrp1, Cst7, Ttll9, Tspyl3, Ralgapb, Supt20, Gm30648, Zfp292, Rps6ka1, Srsf10, Prkcz, Gm43499, Cracd, ENSMUSG00000103529, Gm35315, Kdm2b, Lrwd1, Alkbh4,
E230016M11Rik, Gm20705, Rad52, ENSMUSG00000097831, Gm17088, Cox7a1, Nucb1, ENSMUSG00000108620, Gm45206, ENSMUSG00000055446, Lamtor1, Tomt, Gm45266, Pik3r2, ENSMUSG00000100691, ENSMUSG00000110386, Ripor1, Aprt, Icam4, 9230112J17Rik, Herc1, Gm37710, Rbm15b, Gm28199, Macir,
Gm53038, Tmcc2, Rgs18, Atf6, ENSMUSG00000053925, Gm37074, Hk1, Cct2, Avil, Sec14l2, Aftph, Zrsr1, Mgat1, Mgat4b, Maml1, Phykpl, Fnip1, Pemt, Ints2, Dcakd, Snord104, Gm22711, ENSMUSG00000105884, Prkar1a, Dtnb,
Arl4aos, ENSMUSG00000100022, ENSMUSG00000100071, Ranbp9, Fam169a, ENSMUSG00000064455, Gm16416, Atxn7, Itih4, Sacs, ENSMUSG00000088971, Rnf19a, Gm16137, Angpt1, ENSMUSG00000097805, Cyrib, Asap1, ENSMUSG00000099958, Ptp4a3, Spats2, ENSMUSG00000099099, Nlrc3, Gramd1c, Senp7, Cpox,
Samsn1, Nherf2, Mtch1, Ticam1, Prepl, Camkmt, Gm50035, Pcdhgc3, Ndfip1, Atl3, Pepf, Hhex, Gm37730, Gm13547, ENSMUSG00000088340, Nup35, ENSMUSG00000081801, Gm10801, Eif3j1, ENSMUSG00000104603, Dstn, Psmf1, Gm18864, Gpr171, ENSMUSG00000087902,
Inka2, Gm43430, Gm43240, Dmac1, Rlf, Ppp1r8, Aldh4a1, Padi4, Rnf223, Slc4a1ap, Supt7l, Gm34648, Cops4, ENSMUSG00000087786, ENSMUSG00000094409, Gm13842, Vps37b, Mrps17, Pop7, 9130604C24Rik, Mepce, Zcwpw1, St7, Garin1b, Gadd45a,
Gm43904, Slc41a3, Gnb3, Art4, Psg16, Faap24, Siglecf, Tspan32, Mcph1, ENSMUSG00000110530, Man2b1, Mon1b, Zfpm1, Mmp27, Tbcel, ENSMUSG00000104953, Tmod3, U2surp, Gm28424, Cep70, Gm38327, Trf, Tlr9, Dcaf1, ENSMUSG00000103968,
Gm15261, Eya1, Il1rl1, Gm28177, Gm50472, Lct, Ptpn7, ENSMUSG00000104509, Ptprc, Fam20b, Creg1, Lbr, Atf3, Gm48189, Tspear, Gm48507, Cs, Zfp62, Hnrnph1, Pitpna, Cdk5r1, Tspoap1, ENSMUSG00000089404, Pecam1, Map2k6,
Gm11742, Gaa, Ttc32, ENSMUSG00000113830, Slc17a4, Rreb1, Stmnd1, Ctla2a, Gm49391, Poc5, Mast4, Rps3a3, ENSMUSG00000114288, 4933413J09Rik, Slmap, Lrp10, ENSMUSG00000115767, Acin1, 1700123O20Rik, Ipo4, Gm7691, Zfp385a, Top3b, Klhl6, Parl,
Cd47, Zbtb11, ENSMUSG00000102101, Uqcc4, Satb1, Plin4, Gm19696, Sh3tc2, Tmx3, Or10q3, Pabir1, Foxd4, Pdcd4, Optn, Tubb4b, Phf19, Ggta1, Gm13593, ENSMUSG00000088302, Nfe2l2, E030042O20Rik, Dnaaf9, 1700030C14Rik, Uckl1os, Gm29137,
Mef2d, Arhgef2, Pias3, Sass6, Trmt13, ENSMUSG00000106424, Gm24395, Hrct1, Zbtb5, Slc25a51, Alg2, Sec61b, Elovl1, Paqr7, Rsrp1, Hnrnpr, Tnfrsf14, Rsbn1l, Gm43840, Rfc1, Lrrc8c, Taok3, Gm10064, Gm38102, Gm42996,
Tfr2, Zfp655, Cdk8, Ppm1k, Qrfprl, Gm31520, Gm43890, 1600020E01Rik, ENSMUSG00000108010, Pex5, Ceacam-ps1, Plaur, B9d2, Hnrnpl, Med25, Plekha4, Ppp1r15a, Tph1, Ddias, Prcp, Or2at4, ENSMUSG00000108985, Kcne3, ENSMUSG00000049740, Tnfrsf26,
E230032D23Rik, Rbpms, B430010I23Rik, Rab8a, Gm16091, F2rl3, Lonp2, Ctcf, Agrp, Gm5914, Mphosph6, ENSMUSG00000074065, Zdhhc7, A130014A01Rik, Chek1, Zfp202, Cyp11a1, Adpgk, Gm27220, Mto1, Gm17324, Mei4, Zfp949, Ccrl2, Csrnp1,
ENSMUSG00000111816, ENSMUSG00000093217, Cfp, Rbmx2, Ikbkg, Dkc1, Tmem131, Aox1, Wdr12, Dnajb2, Nmur1, Scly, St8sia4, Gm37779, Kdsr, Slc26a9, Gm26616, Nek7, Prdx6, Ppox, Gm37942, 4930598N05Rik, Gm9767, Tmem200a, Lims1,
Hk1os, ENSMUSG00000088674, Hnrnph3, Pbld2, Spmap2, Sf3a2, Zbtb7a, Txnrd1, ENSMUSG00000054027, Tmpo, Nr2c1, Tmcc3, ENSMUSG00000112289, Kics2, Esyt1, Xbp1, ENSMUSG00000092626, Gm24398, Il9r, Iba57, 2310033P09Rik, ENSMUSG00000072898, Spns3, Acox1, Ten1,
Mfsd11, Trappc12, Eipr1, Hectd1, ENSMUSG00000113143, ENSMUSG00000097081, Akr1e1, ENSMUSG00000094772, H2bc6, ENSMUSG00000080741, Dusp22, Gm6093, Gm47916, Ssr1, Cxcl14, Dapk1, Erap1, Pde4d, Pdhb, Fhit, Ndst2, Gpr15lg, Psmc6, Mrpl52, Carmil3,
Tnfrsf19, Card6, Tars1, Drosha, 6030458C11Rik, Dap, Gm22353, Trps1, Mir1907, Top1mt, Il2rb, Rangap1, Aco2, Phf5a, Ndufa6, Soat2, Prr13, Nfe2, Gm31814, Atp13a4, Gm6029, Dynlt2b, Slc51a, ENSMUSG00000083903, Tnk2,
Parp14, ENSMUSG00000086324, Gm18694, Gm49797, Bicdl2, Gm15947, Traf7, Nfya, Mapre2, n-R5s25, Rbm27, Gm4013, Gm49972, Dtwd2, Gm16283, ENSMUSG00000087838, Gm37376, Ms4a2, Gm50276, Pip5k1b, Cd274, Cep55, Fra10ac1, Cutc, Cox15,
Slc68a1, Add3, ENSMUSG00000097636, Uap1l1, Bbln, Slc25a25, Rbm43, Gpr155, Wipf1, Slc12a6, ENSMUSG00000096764, Map1a, Gm14978, Tmx4, E130215H24Rik, Pofut1, Plagl2, Cnbd2, Scand1, Znfx1, Gnas, Tpd52l2, Mir7007, Gm37537, Exosc9,
ENSMUSG00000106000, Gm37199, Ndufc1, Gmps, Mir8120, B3galnt1, Pmf1, Sema4a, Lamtor2, ENSMUSG00000093390, Pip5k1a, Sema6c, Ecm1, ENSMUSG00000093507, H4c14, Gm38227, ENSMUSG00000089664, Gm4610, Gm5281, ENSMUSG00000106439, ENSMUSG00000048652, Virma, ENSMUSG00000082367, C9orf72, ENSMUSG00000084828,
Trmo, 4930522O17Rik, Susd1, Junos, Pde4b, Nfyc, Csf3r, Slc30a2, Ddost, Fbxo42, Gm13053, Crot, ENSMUSG00000099209, Gm37153, Rint1, Sh3tc1, Ankrd17, Sdad1, Ccng2, Lrrc8d, Ttc28, Gm43661, Asl, Mir3965, Por,
Trim56, Ufsp1, Mir8116, ENSMUSG00000108207, Glcci1, A430035B10Rik, Zfp800, Akr1b1, Trbv17, ENSMUSG00000102988, Casp2, Gm42889, Gm28720, Gm43936, Gm44204, Gt(ROSA)26Sor, Rassf4, Ceacam3, Zfp180, Tgfb1, ENSMUSG00000108926, Gramd1a, Gm10640, Pdcd2l, Grin2d,
Gm27252, Mfge8, Ucp2, Stard10, Gm45313, Or52d1, Tpp1, Arl6ip1, Coq7, Gm45236, Rbbp6, Rabep2, Zfp689, B130055M24Rik, Mki67, Slc67a1, Nap1l4, Acte1, Dctn6, Use1, Rln3, Katnb1, Rrad, Gm33023, Cyb5b,
Ddx19a, Zfp1, Gse1, 1700016A09Rik, Msantd4, Anln, Gramd1b, Gm47964, Cul5, Gm16124, Gm16130, Parp16, Spg21, Snx22, Ifrd2, Gm16343, Shisa5, Ccr1, Gata1, Atp11c, Fam3a, Pgk1, ENSMUSG00000077939, Gm37707, Gm16894,
4930444A19Rik, Cflar, ENSMUSG00000094655, Gm29358, Slc4a3, Neu2, Asb1, Otos, Clasp1, Yod1, ENSMUSG00000088779, Plekha6, Ascl5, Ivns1abp, ENSMUSG00000100954, Mr1, Cop1, Mrps14, Slc19a2, Rcsd1, Nuf2, Kcnj10, Zbtb18, Ahctf1, ENSMUSG00000073486,
Psen2, Cd46, Akap12, Fbxo5, Gm48483, Bclaf1, ENSMUSG00000069713, ENSMUSG00000111006, Fam229b, Gtf3c6, ENSMUSG00000065870, Snord3a, Amd1, Cdk19, Gm48061, Gm5950, Hace1, Hsf2, 4930467K11Rik, Anapc16, Ascc1, Tfam, Arhgap45, 1700028I16Rik, Appl2,
ENSMUSG00000111514, Fbxo7, ENSMUSG00000097692, Gnptab, Chpt1, Gm47591, Ppp1r12a, Rab21, Gm47899, Rps26, Eif4enif1, Selenom, Ccdc117, Sptbn1, Lcp2, Ublcp1, ENSMUSG00000092889, Xtbd1, Il13, Or2b11, Drg2, Aldh3a2, Specc1, Trpv2, Slc25a35,
Eif4a1, Pimreg, Mir6926, Hic1, Wdr81, Crk, Fam222b, Ift20, Tnfaip1, Nlk, Nf1, Rhot1, Slfn5, Rsad1, Gip, Sp2, Rara, Hspb9, Atp6v0a1, Wnk4, Psme3, ENSMUSG00000065820, 4930417O22Rik, Cdc27, Myl4,
Milr1, ENSMUSG00000085245, Arsg, Slc16a6, Tmem94, Erln, Wbp2, Exoc7, Sphk1, Srsf2, 6030468B19Rik, Cbx2, Cenpo, Ptrhd1, Cys1, Arhgap5, Daam1, Fntb, Churc1, Tmem229b, 9430078K24Rik, Gm30025, Cox16, Pcnx1, Pnma1,
Ltbp2, Vipas39, ENSMUSG00000097160, Golga5, Ddx24, ENSMUSG00000088789, Mir3069, ENSMUSG00000113722, Brf1, Sp4, Pitrm1, Zmynd11, Zscan26, H2ac13, H2bc13, ENSMUSG00000105014, H4c6, H2bc8, H2ac8, ENSMUSG00000104771, H4c3, Gmds, ENSMUSG00000113965, Fars2, Lyrm4,
Gm40915, Smim13, Pcbd2, ENSMUSG00000110393, Fastkd3, Mtrr, Tmem167, F2rl1, Gcnt4, Hexb, Pelo, Gm48395, Gm32307, Dennd6a, ENSMUSG00000077797, Gm49029, Gm17940, Gm48939, Cideb, Cma2, Gm48927, Cdadc1, 9930012K11Rik, Tsc22d1, Kbtbd7,
Gm49199, Dab2, Zfr, Emc2, Gm10373, Gm24041, Vps28, Rpl8, Csf2rb2, Maff, Rpl3, ENSMUSG00000105167, Tnrc6b, Trmu, Gm49548, Dennd6b, Sco2, Chkb, ENSMUSG00000079242, Gm44502, Pfkm, ENSMUSG00000090500, Dip2b, Cbx5, Hnrnpa1,
Tfap4, ENSMUSG00000076039, Spag6l, Liph, Ahsg, Ccdc50, Rubcn, 4932412D23Rik, Vgll3, Gm15555, Gm30726, Cct8, B130034C11Rik, Cryzl1, Tmem242, 3300005D01Rik, Serac1, Gtf2h5, Chd1, Zfp54, Zfp13, Amdhd2, Gm26885, ENSMUSG00000106106, Polh,
Xpo5, Plin3, Lpin2, Hnrnpll, Gm24492, Hrh4, Kctd1, A830021F12Rik, Gypc, Gm43425, Gm50263, ENSMUSG00000117429, Tnfaip8, ENSMUSG00000086607, Napg, Gm50368, Afg3l2, Seh1l, Gm26910, Slc14a1, Gm45871, Drap1, Capn1, Gm50345, Vps13a,
ENSMUSG00000046388, Gcnt1, Papss2, ENSMUSG00000114235, Zfyve27, Gm50323, Pax2, Xpnpep1, 1700001K23Rik, ENSMUSG00000110210, Olah, Frmd4a, Taf3, Stam, Stamos, Man1b1, Kcnt1, Gpsm1, ENSMUSG00000087196, Phyhd1, Cstad, Swi5, Stom, Ttll11, Gm44063,
ENSMUSG00000085201, Zeb2, Zeb2os, Stk39, Phospho2, Cfap210, 6430710C18Rik, Dnajc10, Tfpi, Med19, Tmx2, Gm28635, Spi1, Pacsin3, Rag2, Elf5, ENSMUSG00000099470, Ccdc9b, Gchfr, Zfyve19, Capn3, Hypk, Serinc4, Sord, Cops2,
Galk2, Il1bos, Shld1, Acss1, Entpd6, ENSMUSG00000087129, Pkig, Ube2c, ENSMUSG00000086453, Eya2, Zmynd8, ENSMUSG00000064422, Polr3k, Mynn, Hspa4l, 6430590A07Rik, Noct, Gm37261, Gm37170, Gm37488, Nmd3, Fhdc1, Ubqln4, Khdc4, Gm43714,
Efna4, ENSMUSG00000097004, Npr1, S100a6, Cdc42se1, Mllt11, Gm43436, Fcgr1, Gm43121, Gm43062, ENSMUSG00000104835, ENSMUSG00000000562, Gm53046, Mettl14, Snora24, ENSMUSG00000104960, Ostc, Lef1, Lef1os1, Hadh, Slc39a8, Tspan5, Dnase2b, Gm10287, 8430436N08Rik,
Runx1t1, Nkain3, Pnisr, Aptx, Spink4, Dcaf12, Ccdc180, Hemgn, Trim14, Gm16731, Jun, Gm12793, Gm12830, Cyp4b1-ps2, ENSMUSG00000082592, ENSMUSG00000095676, Dmap1, Slc6a9, Ndufs5, Xkr8, Wdtc1, Pigv, Ncmap, Cnr2, ENSMUSG00000085922,
Abcb4, ENSMUSG00000118576, Chpf2, Gm18343, Gm26608, Insig1, En2, Ube3c, Khk, Gm42965, Tbc1d14, Gm43176, Pi4k2b, Gm43790, Gm5108, Gm6116, Septin11, Gm43173, Gm42489, Cmklr1, Dao, Ankrd13a, 4930515G01Rik, Cox6a1, ENSMUSG00000107288,
Cit, Dtx1, Anapc7, P2rx7, Denr, Sbds, Tyw1, Gm43186, Gm43500, Tmem120a, Ssc4d, Gm42424, Ahcyl2, Cnot4, Trbv12-1, Lrrc61, Aoc1, Nt5c3, Vmn1r4, Gprin3, Smyd1, Krcc1, Mir8112, Immt, Gm44771,
ENSMUSG00000108371, Shq1, Gm43912, 1700063H04Rik, Cops7a, ENSMUSG00000065765, ENSMUSG00000101191, ENSMUSG00000056771, 2310001H17Rik, Gm47861, Gm17089, Atf7ip, Gm44140, Mgp, Eml2, Mir330, Pinlyp, Xrcc1, Sertad1, Akt2, Zfp14, Hpn, Uri1, Lin7b, ENSMUSG00000109632,
Gm5331, Mrgpra6, Gas2, ENSMUSG00000108603, Gm15880, Prss23, Gdpd5, Pgm2l1, Arhgef17, Folr2, Gm45312, Ppfibp2, Eif4g2, Lyrm1, Dcun1d3, ENSMUSG00000108452, Ypel3, ENSMUSG00000055323, Aldoa, Stx4a, ENSMUSG00000108608, ENSMUSG00000109137, Uros, Bccip, Cfap46,
Tnnt3, Tnfrsf22, Tfdp1, Gm45555, Pdgfrl, Slc25a4, Stox2, Spata4, ENSMUSG00000089708, Psd3, Gm39197, Klf2, Pkn1, Nfix, Tnpo2, N4bp1, ENSMUSG00000098434, Ccdc102a, Matcap1, ENSMUSG00000110611, Pla2g15, Cdh1, Wfdc1, Rnf166, Ctu2,
Cbfa2t3, Mc1r, Gm10717, Smarca4, Epor, Gm37082, Fli1, Stt3a, Gm26787, Sdhd, Timm8b, Hacd3, Dpp8, ENSMUSG00000095892, Gm55596, Mns1, Rbp2, Gm47199, Abhd14b, Abhd14a, Gm20661, Impdh2, 5830454E08Rik, Gm34425, Sacm1l,
Otud5, Rbmx, Nono, ENSMUSG00000098104, ENSMUSG00000083422, Smap1, Spata31e2, Bag2, Arhgef4, Smim39, Hs6st1, ENSMUSG00000103159, Rpl31, Tex30, 9330175M20Rik, Nemp2, Stk17b, Ankrd44, Coq10b, ENSMUSG00000103030, Rftn2, ENSMUSG00000097649, Aox4, Bzw1, Plekhm3,
Idh1, Acadl, Gm28497, Fn1, Apol7d, Mir1928, Gpbar1, Tmbim1, Wnt6, A630095N17Rik, Dnpep, Cul3, Slc16a14, Nucleolin, ENSMUSG00000073627, Ilkap, Hdac4, Hdlbp, Stk25, Gm28536, D2hgdh, Pam, Steap3, Zranb3, R3hdm1,
Mcm6, Ikbke, Srgap2, Fam72a, F730311O21Rik, Snrpe, Elf3, Lad1, Tmem9, Gm4258, Gm37423, Gm7266, Rbm3-ps, Shcbp1l, Dhx9, Gm28286, Xpr1, Soat1, ENSMUSG00000049881, Rasal2, Rabgap1l, Pou2f1, Gm26665, Aldh9a1, Hsd17b7,
3110045C21Rik, Pcp4l1, Igsf9, ENSMUSG00000088813, Aim2, Grem2, Cep170, ENSMUSG00000084749, Gm37033, Tmem63a, Cnih3, Degs1, Gm37542, Disp1, Aida, Brox, Slc30a10, Gm2061, Lyplal1, Tgfb2, Gm29491, Gm37849, Rrp15, ENSMUSG00000097784, Angel2,
Vash2, Flvcr1, Ppp2r5a, ENSMUSG00000103114, Gm37432, ENSMUSG00000097416, Mir3473c, ENSMUSG00000094131, Hsd11b1, Plxna2, Gm3318, Esr1, Mtrf1l, Gm20655, Hebp2, Pde7b, Rps12, Gm23130, Arg1, ENSMUSG00000112758, Epb41l2, Trappc3l, Dse, Nt5dc1, Frk,
Slc16a10, Wasf1, Gm18305, Mical1, ENSMUSG00000085666, Prep, Asf1a, ENSMUSG00000112327, ENSMUSG00000112592, Sgpl1, Supv3l1, 4930507D05Rik, Ctnna3, Jmjd1c, Ado, ENSMUSG00000074999, 4930563J15Rik, Zwint, Gnaz, Rab36, Specc1l, Susd2, Cabin1, Ddt, Gstt1,
Pcnt, 2610028H24Rik, Mcm3ap, Ybey, Trappc10, ENSMUSG00000112224, Gm47015, Polr2e, Efna2, Gamt, Rps15, 2310011J03Rik, ENSMUSG00000089228, Ap3d1, Oaz1, Gadd45b, Ncln, BC025920, Abtb3, Rtcb, Gm19989, Washc3, Anks1b, Nedd1, Gm16155,
Nudt4, Gm24433, ENSMUSG00000079183, Lrriq1, Zdhhc17, Gm48851, Rpl6l, Yeats4, Gm48772, Helb, ENSMUSG00000112716, Avpr1a, Mirlet7i, ENSMUSG00000112237, Ctdsp2, Dctn2, Shmt2, Timeless, Nabp2, Myl6b, Gm29585, Pym1, Tmem198b, Itga7, Tmt1b,
ENSMUSG00000087111, Mtfp1, Ap1b1, Aebp1, Ikzf1, 8430419K02Rik, Slc1a4, Gm12041, Rel, ENSMUSG00000084769, Eml6, Chac2, Bod1, Gm12107, Snrnp25, Slu7, Ebf1, Gm37695, Gm12200, Grm6, Hnrnpab, 9530068E07Rik, Uqcrq, ENSMUSG00000049427, Anxa6,
Faxdc2, Or2t43, Trim58, 2810021J22Rik, Mrpl55, 2610507I01Rik, Rasd1, ENSMUSG00000098502, 4930412M03Rik, Top3a, Smcr8, Usp22, Gm45605, Mapk7, Prpsap2, Akap10, Cenpv, Myocd, Alox12b, Kdm6b, Atp1b2, Tnfsfm13, Tnfsf12, Zbtb4, Gm22927,
Ccdc92b, ENSMUSG00000093164, Rpa1, Smyd4, Tlcd2, Tlcd3a, Slc6a4, Abhd15, Eral1, Tlcd1, Slc13a2, Poldip2, Vma12, Ccnq, Atad5, ENSMUSG00000082726, Slfn9, ENSMUSG00000064856, ENSMUSG00000083664, Ddx52, Znhit3, Usp32, ENSMUSG00000088136, Ppm1d, Bcas3os1,
Tmem100, Mmd, Hlf, Tom1l1, Ankrd40, Slc35b1, Gm29477, ENSMUSG00000081249, Srcin1, Cacnb1, Pnmt, Ormdl3, Msl1, Gjd3, Top2a, Rab5c, Stat3, Rdm1, ENSMUSG00000065767, Bloodlinc, Slc25a39, Gjc1, ENSMUSG00000092371, Tex2, Cep95,
Ddx5, Cep112it, Axin2, Kcnj2, Vcf1, Cpsf4l, Cdc42ep4, Rpl38, Slc25a19, Grb2, Socs3, Cyth1, Sgsh, Slc26a11, Pcyt2, Gm12589, Sf3b6, 5033421B08Rik, Rdh14, Msgn1, ENSMUSG00000098314, Rock2, Pdia6, Sntg2, Dus4l,
Cog5, 5430401H09Rik, ENSMUSG00000112171, Polr1f, Tspan13, Ifrd1, Gm7008, Mir1938, Immp2l, Baz1a, Gm20403, Psma6, Mipol1, Clec14a, Sec23a, Gm22973, Mgat2, ENSMUSG00000099250, ENSMUSG00000105145, ENSMUSG00000105398, Dact1, Dhrs7, Six1, Slc38a6, Hif1a,
Sgpp1, Plekhg3, Mir5135, Sptb, Rab15, Gm47218, Pigh, Sipa1l1, Gm48242, Gm47184, Zfyve1, Acot6, ENSMUSG00000113052, Ahsa1, ENSMUSG00000106561, Dio2, Gm26512, Tshr, Flrt2, Ptpn21, Kcnk13, Trip11, ENSMUSG00000093579, Lgmn, Gm16084,
Degs2, Ppp1r13b, Kif26a, Siva1, Akt1, 9230104M06Rik, ENSMUSG00000076688, ENSMUSG00000096107, Gm48530, Net1, Edaradd, B3galnt2, Ggps1, Arid4b, Trgv7, Gpr141b, H4c12, Prss16, Gm11292, H2bc11, H2ac11, ENSMUSG00000105433, H3c4, ENSMUSG00000105924, H2bc4,
H1f2, H2bc3, H2ac5-ps, ENSMUSG00000106595, ENSMUSG00000113216, Serpinb6c, Eci2, ENSMUSG00000114732, Gcnt2, Cd83, ENSMUSG00000088203, Gm47460, Cap2, ENSMUSG00000114752, Tpmt, Kdm1b, Mirlet7a-1, ENSMUSG00000093232, Mirlet7f-1, Secisbp2, 9530014B07Rik, Gm48623, Simc1, Hnrnpa0, Fbp2,
Gm47585, Ercc6l2, Cdc14b, 1810034E14Rik, Zfp369, Rsl1, Zfp595, Gm17039, Gm28044, Zfp953, Slc6a3, Trip13, Brd9, ENSMUSG00000112964, Ell2, ENSMUSG00000114125, Slf1, 2210408I21Rik, ENSMUSG00000114639, Lysmd3, ENSMUSG00000050334, Xrcc4, Arsb, Gm47210, Lhfpl2,
Ptcd2, Mrps27, Kdg4, Cd180, Cwc27, Srek1ip1, Rgs7bp, Dimt1, Gm31452, Gm47827, Arl15, Fst, Gm47040, Gm10734, Tmem267, 3110070M22Rik, Hmgcs1, Zbtb35, Pxk, Kctd6, Ptprg, Saysd1, Samd8, Zcchc24, Hesx1,
Gm50467, Dcp1a, Nisch, Dph3, Oxnad1, Gm49024, Tspan14, Gm49364, Samd4, ENSMUSG00000115100, Naa30, Rnase6, Hnrnpc, Chd8, Gm43766, Sall2, Dad1, Abhd4, ENSMUSG00000115270, Cdh24, Gm17606, Cmtm5, Psme2, Dhrs1, Nop9,
Gzmb, Micu2, ENSMUSG00000097303, ENSMUSG00000021983, Dleu2, ENSMUSG00000097997, ENSMUSG00000098626, Mir6541, Fdft1, Hmbox1, Ints9, Elp3, Ebf2, Stc1, ENSMUSG00000114833, Nkx2-6, ENSMUSG00000092499, Chmp7, Ccar2, Pdlim2, Sorbs3, ENSMUSG00000106195, Slc39a14, Nudt18, Dmtn,
Rubcnl, Gtf2f2, Serp2, 1700108F19Rik, Gm30246, Dgkh, Gm49053, ENSMUSG00000115821, Lmo7, ENSMUSG00000053821, Mycbp2, Abcc4, Dnajc3, Gm54621, Rimoc1, Gm2093, Rpl37, Fyb1, Gm7666, Lifr, Sub1, ENSMUSG00000115017, Cdh10, ENSMUSG00000084873, Gm23754,
Ywhaz, Gm49438, Eif3e, Pkhd1l1, Taf2, Col14a1, Ndufb9, Tatdn1, Ago2, Gm6569, Ly6e, Rhpn1, Zc3h3, Naprt, Zfp707, ENSMUSG00000116120, Eppk1, Smpd5, Ppp1r16a, Slc33a2, Mir6956, Josd1, Sun2, Grap2, Gm49512,
Mrtfa, Pmm1, Srebf2, Smim45, Mcat, Rtl6, Cdpf1, Creld2, Alg12, Hdac10, Ncaph2, Lmf2, Klhdc7b, Pus7l, Irak4, ENSMUSG00000092978, Pced1b, Rapgef3, Ddx23, Prkag1, Rhebl1, Tuba1b, ENSMUSG00000116223, 4930578M01Rik, Mcrs1,
1700120C14Rik, Tmbim6, Lima1, Gm49494, Fam186a, Atf1, Tfcp2, Tmdd1, Acvrl1, Gm49499, Espl1, Gm49479, Sp1, D930007P13Rik, Itga5, Or2c1, Zfp597, Dnaja3, Mgrn1, Anks3, Dnaaf8, Shisa9, Mrtfb, Marf1, Mir484,
Myh11, Fgd4, Ube2l3, Lztr1, Smpd4, ENSMUSG00000116936, Abcf3, Gm15760, Gm49745, Gm49744, Magef1, Gm15651, AU015336, Gm15703, Fyttd1, Heg1, Kalrn, Ccdc14, Sec22a, Polq, Naa50, Btla, Tomm70a, Or5ac19, Epha3,
4930578N18Rik, Mrpl39, Adamts1, Tiam1, ENSMUSG00000093256, Ifnar2, Tmem50b, Itsn1, Gm49722, Runx1, Ripk4, Gm41517, Synj2, Ezr, Acat2, Afdn, Tcte2, Gm49936, Prdm9, Gm6712, Ppp2r1a, Gm49761, Zfp52, ENSMUSG00000098210, Kctd5,
Tbc1d24, Pgp, Snord60, Rab26os, Msrb1, Jpt2, Tekt4, Sstr5, ENSMUSG00000117577, Rhot2, Mcrip2, Rab40c, D630044L22Rik, Rab11fip3, Decr2, ENSMUSG00000049124, Axin1, Atp6v0e, Gm26724, BC004004, Gm36199, Tmem217, Glo1, Akap8l, Cyp4f17,
Cyp4f16, H2-T23, 2410017I17Rik, H2-T7, Vegfa, Dlk2, Mea1, Klhdc3, Mrps10, Tomm6, Tomm6os, Treml1, Mpnd, Micos13, Khsrp, Tnfsf9, Gm11110, Gpr108, ENSMUSG00000080455, Man2a1, Arhgap28, Dlgap1, Gm20703, Spdya, Ypel5,
E330032C10Rik, Ehd3, Dpy30, Heatr5b, Gpatch11, Rmdn2, Atl2, Dhx57, Morn2, Sos1, ENSMUSG00000117375, Gm4599, Pkdcc, ENSMUSG00000117446, Zfp36l2, Thada, Plekhh2, Mcfd2, Calm2, Gm30794, ENSMUSG00000117486, Gm4832, Gm50096, ENSMUSG00000117556, Gm18763,
Wac, ENSMUSG00000117505, Gata6, ENSMUSG00000117536, Taf4b, Zscan30, Tpgs2, AW554918, Pkd2l2, Etf1, Hspa9, Cystm1, Slc35a4, Apbb3, Gm37118, Diaph1, Arap3, Nr3c1, Mcc, Trim36, Gm5095, Cep120, Zfp608, Gm4221, Iigp1,
Nedd4l, Gm37643, ENSMUSG00000064706, Acaa2, ENSMUSG00000088689, Gm23119, Smad7, A330094K24Rik, Setbp1, Gm2116, Gm47273, Cyb5a, Tesmin, Ctsf, Sf3b2, Gm50203, Catsper1, Snx32, Ovol1, ENSMUSG00000117861, Ehbp1l1, Gm16538, Malat1, Tigd3, Znhit2,
Tm7sf2, Mark2, Taf6l, Dagla, Ddb1, Tkfc, Mrpl16, Lpxn, Psat1, Gm50277, Rorb, Apba1, Tjp2, Smarca2, ENSMUSG00000117964, Pcgf5, Ppp1r3c, Btaf1, Pdlim1, Zdhhc16, Exosc1, Marveld1, Golga7b, Crtac1, Btrc,
Hps6, Pprc1, Smc3, Gm50402, Zdhhc6, Vti1a, Rab11fip2, Prdx3, Fam171a1, Gm13175, Camk1d, ENSMUSG00000062319, ENSMUSG00000075534, ENSMUSG00000103570, Gm37520, Gm37975, Pfkfb3, Il15ra, Arhgap21, Gm13375, Nsmf, ENSMUSG00000092845, Tprn, Edf1, Camsap1,
ENSMUSG00000087595, Tmem250, Inpp5e, Cacfd1, Gm32316, Ntmt1, Fnbp1, Abl1, Gm13427, LOC139307843, ENSMUSG00000090157, St6galnac6, Ak1, Garnl3, Cntrl, Dab2ip, ENSMUSG00000087187, Pdcl, Dennd1a, Rnd3, Gm28639, Acvr1c, Pkp4, Baz2b, ENSMUSG00000086603,
Gm38236, Dlx1, Dlx1as, ENSMUSG00000052371, Fkbp7, Dusp19, Calcrl, Selenoh, Ube2l6, Slc43a1, Nr1h3, Ckap5, Mir1955, Iftap, Lmo2, A930018P22Rik, Pax6, BB218582, Ano3, Fmn1, Gm36979, Tyro3, AV039307, Ttbk2, Secisbp2l,
ENSMUSG00000084628, Morrbid, Ckap2l, Gm14023, Itpa, Ap5s1, ENSMUSG00000083671, Smox, Gm14281, Rassf2, Hao1, Mkks, Slx4ip, Gm56450, Btbd3, Snord17, Slc24a3, Gm38221, Nanp, Trib3, Defb20, Tpx2, ENSMUSG00000082283, Actl10, Zfp341,
ENSMUSG00000097602, Gss, ENSMUSG00000085010, Manbal, Gm826, Chd6, Gm45447, Mybl2, Ywhab, Wfdc12, Dnttip1, Wfdc3, Ctsa, Neurl2, Cd40, ENSMUSG00000085129, Slc9a8, Ripor3, Gm14236, Gm14237, Pfdn4, Cdh4, Lsm14b, Arfgap1, Ppdpf,
Zbtb46, Zfp512b, ENSMUSG00000102834, Tnik, Gnb4, Actl6a, Dnajc19, Cetn4, Bbs12, Gm43439, Mfsd8, Abhd18, Gm2011, Larp1b, D3Ertd751e, Sclt1, Elf2, Gm5103, 5031434O11Rik, Gm38200, ENSMUSG00000102808, Schip1, Etfdh, 4930579G24Rik, Map9,
Kirrel1, Lmna, Zbtb7b, Pmvk, Kcnn3, Rab13, Chtop, ENSMUSG00000105522, Gabpb2, Gm16740, Setdb1, Arnt, Vps45, Gm42743, Gm20628, H2bc18, Txnip, Cd160, Pdzk1, Phgdh, Wars2, Slc16a1, Mov10, ENSMUSG00000074344, Dram2,
Cept1, Tmem167b, Cnn3, Gm42928, Gm42929, Gm43607, Fnbp1l, Ank2, Gm9408, Ppp3ca, Pdlim5, Gm43445, Syde2, Rpf1, Dnajb4, Gm42710, Bpnt2, Fam110b, Sdcbp, ENSMUSG00000086052, Gem, Tmem64, ENSMUSG00000046219, Gm11906, Manea,
Casp8ap2, Pm20d2, Fam219aos, Fam219a, Dnai1, Ccl27a, Dnajb5, Gba2, Rgp1, Clta, Trmt10b, Gm12411, ENSMUSG00000085876, Anks6, Galnt12, Baat, Tmem38b, Ctnnal1, Svep1, Gm12529, Rgs3, Aknaos, Tnfsf8, Trim32, Megf9,
Ptprd, Mpdz, ENSMUSG00000086293, Psip1, Gm27046, Adamtsl1, Rraga, Plin2, Mllt3, Gm12631, ENSMUSG00000054351, ENSMUSG00000084624, ENSMUSG00000085835, Plpp3, Pcsk9, Tmem61, Cimap2, Fam151a, Cdcp2, Cpt2, Coa7, Ttc39a, Cdkn2c, Urod, Plk3,
Gm12863, Mtf1, Grik3, Oscp1, Clspn, Psmb2, Zcchc17, Snrnp40, Taf12, Phactr4, Fam76a, Tmem222, Cnksr1, Gm13006, Ephb2, Gm23834, 1700037C06Rik, Gm13001, Pla2g2d, Otud3, Iffo2, Necap2, Gm13047, Efhd2, Gm29367,
4930455G09Rik, Gm13203, Pik3cd, Smim1, Tprg1l, Pank4, Tmem240, 1500002C15Rik, Gm25982, Gm37090, Gm16008, Cyp51, Rundc3b, Dmtf1, Elapor2, Gm15734, Nos3, Prkag2, Xrcc2, Actr3b, Adgrf3, Emilin1, Cad, Gm43809, Gm43852,
Add1, Mir7036b, Afap1, Bloc1s4, Gm43701, Nsg1, Slc2a9, Wdr1, ENSMUSG00000105224, Kcnip4, Stim2, Klf3, ENSMUSG00000084108, Atp8a1, Guf1, ENSMUSG00000107291, ENSMUSG00000105865, Txk, Spata18, Pdgfra, Gm42803, ENSMUSG00000107061, Rchy1, Thap6, ENSMUSG00000088102,
Uso1, Ccdc158, Gm42602, Gm42601, Bmp2k, Gm9484, Vamp9, Mrps18c, Helq, Gm43511, Mir5619, Gm43545, ENSMUSG00000106438, Evi5, Chfr, Cryba4, Tmem119, Gm43335, Ssh1, Git2, Srsf9, ENSMUSG00000094377, ENSMUSG00000096243, Bicdl1, Vsig10,
ENSMUSG00000072688, ENSMUSG00000095477, Rbm19, Ptpn11, Hectd4, Atxn2, Cux2, Cfap251, Bcl7a, ENSMUSG00000087336, Kntc1, Rsrc2, Kmt5a, Bri3bp, Aacs, Kctd7, Rabgef1, Gm28616, Castor2, Gm15627, Rcc1l, B230377A18Rik, ENSMUSG00000107322, Gm50473, Mettl27,
Ccl24, Styxl1, Mdh2, Cux1, Plod3, Znhit1, Spacdr, Ppp1r35, Chlsn, Mafk, Foxk1, Radil, ENSMUSG00000097287, Atp5mf, Medag, Col1a2, Gm26075, Coxfa4, Thsd7a, ENSMUSG00000099244, Wnt2, Gcc1, Arf5, Atp6v1f, Chchd3,
Slc35b4, Gm23435, Trim24, Rab19, Ndufb2, Gm16272, Trbv12-2, Gstk1, Ezh2, Rny1, Gsdme, Spmip4, Hnrnpa2b1, Cbx3, ENSMUSG00000089209, Abcg2, Nap1l5, Fam13a, Mad2l1, Serbp1, St3gal5, Pcgf1, Dctn1, C87436, Anxa4,
Prokr1, Chst13, Prickle2, Mitf, Gm20696, Eif4e3, Gm33201, Rybp, Gm44439, Sumf1, Arl8b, Rad18, Hrh1, ENSMUSG00000108204, Washc2, 9530062K07Rik, Tmem72, Hnrnpf, Gm43863, Dcp1b, Foxj2, Clstn3, C1s1, Mrpl51, Ncapd2
